Gene group: Solute carrier family 72 (SLC72)
Species: Homo sapiens
Database: HGNC gene groups
Identifier: HGNC group 3356
Parent terms: subgroup of Solute carrier families (SLC)

Members (1):
- MFSD1 (major facilitator superfamily domain containing 1)
